# chloride transmembrane transport

Organism: Bos taurus
Source: Gene Ontology annotations
Aspect: biological process
Evidence codes: IBA biological aspect of ancestor; IEA electronic annotation; ISS sequence or structural similarity

The process in which chloride is transported across a membrane.

Genes annotated directly (6):
- GABRG2 (gamma-aminobutyric acid type A receptor subunit gamma2): involved in, ISS; IBA
- SLC1A1 (solute carrier family 1 member 1): involved in, IEA; ISS
- SLC1A3 (solute carrier family 1 member 3): involved in, ISS; IEA
- KCNK1 (potassium two pore domain channel subfamily K member 1): involved in, ISS
- CFTR (CF transmembrane conductance regulator): involved in, IBA; ISS
- GABRB2 (gamma-aminobutyric acid type A receptor subunit beta2): involved in, IEA; ISS; IBA

Genes annotated directly: involved in, IEA (49):
ANO1 ANO2 ANO5 ANO8 BEST1 CLCA1 CLCA2 CLCA3 CLCA4 CLCC1 CLCN1 CLCN2 CLCN3 CLCN4 CLCN5 CLCN6 CLCNK CLIC1 CLIC2 CLIC4 CLIC5 GABRB3 GLRA4 LOC784768 PACC1
SLC12A1 SLC12A2 SLC12A3 SLC12A4 SLC12A5 SLC12A6 SLC12A7 SLC12A8 SLC12A9 SLC17A6 SLC17A7 SLC25A14 SLC4A1 SLC4A2 SLC4A3 SLC4A8 SLC4A9 SLC6A1 SLC6A2 TMC4 TTYH1 TTYH2 TTYH3 UCP2

Genes annotated directly: involved in, IBA; IEA (5):
GABRA4 GLRA3 GLRA1 GABRB1 GLRB

Genes annotated directly: involved in, IBA (23):
- ANO10 (anoctamin 10)
- BEST2 (bestrophin 2)
- BEST3 (bestrophin 3)
- BEST4 (bestrophin 4)
- CLCN7 (chloride voltage-gated channel 7)
- GABRA1 (gamma-aminobutyric acid type A receptor subunit alpha1)
- GABRA2 (gamma-aminobutyric acid type A receptor subunit alpha2)
- GABRA3 (gamma-aminobutyric acid type A receptor subunit alpha3)
- GABRA5 (gamma-aminobutyric acid type A receptor subunit alpha5)
- GABRA6 (gamma-aminobutyric acid type A receptor subunit alpha6)
- GABRG1 (gamma-aminobutyric acid type A receptor subunit gamma1)
- GABRP (gamma-aminobutyric acid type A receptor subunit pi)
- GABRQ (gamma-aminobutyric acid type A receptor subunit theta)
- GABRR2 (gamma-aminobutyric acid type A receptor subunit rho2)
- GABRR3 (gamma-aminobutyric acid type A receptor rho3 subunit)
- SLC26A10 (solute carrier family 26 member 10)
- SLC26A11 (solute carrier family 26 member 11)
- SLC26A2 (solute carrier family 26 member 2)
- SLC26A3 (solute carrier family 26 member 3)
- SLC26A4 (solute carrier family 26 member 4)
- SLC26A5 (solute carrier family 26 member 5)
- SLC26A7 (solute carrier family 26 member 7)
- SLC26A8 (solute carrier family 26 member 8)

Identifier: GO:1902476
Parent terms: is a chloride transport; is a monoatomic anion transmembrane transport
